# Human adenovirus 52 E4 ORF3 (gene: E4)

Organism: Homo sapiens
Source: Enrichr library Virus-Host PPI P-HIPSTer 2020
Set type: human proteins that interact, or are predicted to interact, with a virus or viral protein
Resource: http://phipster.org/

Genes (15):
- APP (amyloid beta precursor protein)
- B2M (beta-2-microglobulin)
- BRCA1 (BRCA1 DNA repair associated)
- CD8A (CD8 subunit alpha)
- CTNNB1 (catenin beta 1)
- ELAVL1 (ELAV like RNA binding protein 1)
- FN1 (fibronectin 1)
- GRB2 (growth factor receptor bound protein 2)
- MSN (moesin)
- PFAS (phosphoribosylformylglycinamidine synthase)
- SRC (SRC proto-oncogene, non-receptor tyrosine kinase)
- STAT1 (signal transducer and activator of transcription 1)
- STAT3 (signal transducer and activator of transcription 3)
- TP53 (tumor protein p53)
- VCAM1 (vascular cell adhesion molecule 1)
